# acetylation-dependent protein binding

Organism: Bos taurus
Source: Gene Ontology annotations
Aspect: molecular function
Evidence codes: IEA electronic annotation

Binding to a protein upon acetylation of the target protein.

Genes annotated directly (1):
- EP300 (E1A binding protein p300): enables, IEA

Identifier: GO:0140033
Parent terms: is a modification-dependent protein binding
